# somatostatin signaling pathway

Organism: Canis lupus familiaris
Source: Gene Ontology annotations
Aspect: biological process
Evidence codes: IEA electronic annotation

A G protein-coupled receptor signaling pathway initiated by somatostatin binding to a somatostatin receptor (SSTR), and ending with the regulation of a downstream cellular process, e.g. transcription.

Genes annotated directly: involved in, IEA (5):
SSTR5, SSTR3, SST, SSTR2, SSTR1

Identifier: GO:0038170
Synonyms: somatostatin signalling pathway; somatostatin-activated somatostatin receptor signaling pathway; somatostatin-mediated signaling pathway; somatotrophin release inhibiting factor signaling pathway; SRIF signaling pathway; SST signaling pathway
Parent terms: is a hormone-mediated signaling pathway; is a somatostatin receptor signaling pathway
